Gene list: flutamide TTD 00008081
Species: Homo sapiens
Database: Enrichr library DSigDB
Set type: genes related to a drug: targets, kinase assay hits, perturbation signatures and literature links
Resource: http://tanlab.ucdenver.edu/DSigDB/DSigDBv1.0/

Genes (13):
- NR1I2 (nuclear receptor subfamily 1 group I member 2)
- TDP1 (tyrosyl-DNA phosphodiesterase 1)
- AR (androgen receptor)
- INS (insulin)
- CYP2C9 (cytochrome P450 family 2 subfamily C member 9)
- ABCB1 (ATP binding cassette subfamily B member 1)
- CYP1A2 (cytochrome P450 family 1 subfamily A member 2)
- EHMT2 (euchromatic histone lysine methyltransferase 2)
- CYP19A1 (cytochrome P450 family 19 subfamily A member 1)
- ESR1 (estrogen receptor 1)
- NFE2L2 (NFE2 like bZIP transcription factor 2)
- CYP3A4 (cytochrome P450 family 3 subfamily A member 4)
- CYP2C19 (cytochrome P450 family 2 subfamily C member 19)
